PD232561
Homo sapiens, Probes & Drugs

Targets (5):
- FFP: biochemical pActivity 4.05
- MAPT (microtubule associated protein tau): biochemical pActivity 4.7
- NPC1 (NPC intracellular cholesterol transporter 1): biochemical pActivity 6.45
- RAB9A (RAB9A, member RAS oncogene family): biochemical pActivity 6.85
- RORC (RAR related orphan receptor C): biochemical pActivity 5.28
